Gene set: tcp1
Organism: Homo sapiens
Source: Harmonizome dataset GeneRIF Biological Term Annotations
Set type: biological term
Association: gene-biological term associations from literature-supported statements describing functions of genes
Measurement: association by literature curation
t-complex 1. The protein encoded by this gene is a molecular chaperone that is a member of the chaperonin containing TCP1 complex (CCT), also known as the TCP1 ring complex (TRiC). This complex consists of two identical stacked rings, each containing eight different proteins. Unfolded polypeptides enter the central cavity of the complex and are folded in an ATP-dependent manner. The complex folds various proteins, including actin and tubulin. Alternate transcriptional splice variants of this gene, encoding different isoforms, have been characterized. In addition, three pseudogenes that appear to be derived from this gene have been found. [provided by RefSeq, Jun 2010] (NCBI Entrez Gene Database, 6950)

Genes (8):
CBL HDAC1 EIF3A VRK2 OLR1 PLK1 GBA1 TCP1
